Gene list: cellular response to UV (GO:0034644)
Species: Drosophila melanogaster
Database: FlyEnrichr library GO Biological Process 2018
Set type: genes annotated to a Gene Ontology biological process

Genes (16):
TotE Xpac Rh3 ninaB Rh4 ninaD TotZ ninaC TotC CG17059 TotB TotA TotF mus201 Gen Ercc1
